Organism: Mus musculus
Source: Gene Ontology annotations
Aspect: molecular function
Evidence codes: IEA electronic annotation; ISO sequence orthology

Genes annotated directly (1):
- Cd36 (CD36 molecule): enables, IEA; ISO

GO term: oxidised low-density lipoprotein particle receptor activity
Combining with an oxidised low-density lipoprotein particle and delivering the oxidised low-density lipoprotein particle into the cell via endocytosis.
Identifier: GO:0150025
Synonyms: ox-LDL particle receptor activity; oxidised LDL particle receptor activity; oxidized LDL particle receptor activity; oxidized low-density lipoprotein particle receptor activity; oxLDL particle receptor activity
Parent terms: is a lipoprotein particle receptor activity
